Organism: Homo sapiens
Source: Enrichr library PFOCR Pathways 2023
Set type: genes read from a pathway figure of a published paper
Resource: https://pfocr.wikipathways.org/

Genes (12):
- CD99 (CD99 molecule (Xg blood group))
- CXCR4 (C-X-C motif chemokine receptor 4)
- ITGA4 (integrin subunit alpha 4)
- ITGAL (integrin subunit alpha L)
- ITGAM (integrin subunit alpha M)
- ITGB2 (integrin subunit beta 2)
- JAM2 (junctional adhesion molecule 2)
- JAM3 (junctional adhesion molecule 3)
- RAC2 (Rac family small GTPase 2)
- TEC (tec protein tyrosine kinase)
- VASP (vasodilator stimulated phosphoprotein)
- VCAM1 (vascular cell adhesion molecule 1)

Set: PMC5527962 F5
Study: PMC5527962
